Set: TG(24:1(15Z)/18:2(9Z,12Z)/18:4(6Z,9Z,12Z,15Z))
Species: Homo sapiens
Database: Harmonizome dataset HMDB Metabolites of Enzymes
Link: http://www.hmdb.ca/metabolites/HMDB52167
Set type: metabolite
Association: protein-metabolite associations by manual literature curation
Measurement: association by literature curation

Genes (34):
APOA1 APOA4 APOA5 APOB APOC3 APOE CD36 CEL CES1 CETP CPT1A CPT1B CPT2 DGAT1 DGAT2 LIPA LIPC LIPE LIPF LIPG LPL MGLL MOGAT1 MOGAT2 MOGAT3
MTTP P4HB PLB1 PNLIP PNLIPRP1 PNLIPRP2 PNPLA3 PNPLA4 SLC27A1
